Transcription factor: Max (Max protein) (part 3 of 3)
Species: Mus musculus
Database: TFLink, small- and large-scale evidence

Targets, continued:
Rabggta, Rabggtb, Rabif, Rabl2, Rabl6, Rac1, Rac2, Rac3, Racgap1, Rad1, Rad17, Rad18, Rad21, Rad23a, Rad23b, Rad50, Rad51, Rad51ap1, Rad51b, Rad51d, Rad52, Rad54b, Rad54l, Rad54l2, Rad9b,
Radil, Radx, Raet1e, Raf1, Rai1, Rai14, Ralb, Ralbp1, Ralgapa1, Ralgapa2, Ralgapb, Ralgds, Ralgps1, Ralgps2, Raly, Ramac, Ramacl, Ramp2, Ran, Ranbp2, Ranbp6, Ranbp9, Rangap1, Rangrf, Rap1b,
Rap1gap2, Rap1gds1, Rapgef1, Rapgef2, Rapgef3, Rapgef6, Raph1, Rapsn, Rarb, Rarg, Rars1, Rars2, Rasa1, Rasa2, Rasa3, Rasa4, Rasal1, Rasal2, Rasal3, Rasd1, Rasd2, Rasef, Rasgef1b, Rasgef1c, Rasgrf2,
Rasgrp2, Rasgrp3, Rasl11a, Rasl11b, Rasl12, Rassf1, Rassf3, Rassf5, Rassf7, Raver1, Rb1, Rb1cc1, Rbak, Rbbp5, Rbbp6, Rbbp7, Rbck1, Rbfa, Rbfox2, Rbis, Rbks, Rbl1, Rbl2, Rbm10, Rbm12b2,
Rbm15, Rbm15b, Rbm17, Rbm18, Rbm19, Rbm20, Rbm22, Rbm25, Rbm26, Rbm33, Rbm34, Rbm38, Rbm39, Rbm4, Rbm43, Rbm44, Rbm45, Rbm46, Rbm48, Rbm4b, Rbm5, Rbm6, Rbm7, Rbm8a, Rbms1,
Rbmxl1, Rbmxl2, Rbpj, Rbsn, Rbx1, Rc3h1, Rc3h2, Rcan1, Rcan3, Rcbtb1, Rcbtb2, Rcc1, Rcc1l, Rcc2, Rccd1, Rce1, Rchy1, Rcl1, Rcn2, Rcor1, Rcor2, Rcsd1, Rdh10, Rdh11, Rdh13,
Rdh5, Rdm1, Rec114, Recql, Recql4, Recql5, Reep3, Reep4, Reep5, Reep6, Rela, Relb, Relch, Rell2, Repin1, Reps1, Reps2, Rer1, Rest, Retreg2, Retreg3, Retsat, Rev1, Rev3l, Rex1bd,
Rexo1, Rexo2, Rexo4, Rexo5, Rfc1, Rfc2, Rfc3, Rfc4, Rfc5, Rfesd, Rfk, Rflnb, Rfng, Rft1, Rfx2, Rfx3, Rfx5, Rfx8, Rfxank, Rfxap, Rgcc, Rgl1, Rgmb, Rgp1, Rgs10,
Rgs16, Rgs19, Rgs2, Rgs22, Rgs3, Rgs7, Rgs9, Rhbdd1, Rhbdd2, Rhbdd3, Rhbdf1, Rhbdf2, Rheb, Rhebl1, Rhno1, Rhoa, Rhob, Rhobtb1, Rhobtb2, Rhog, Rhoh, Rhoj, Rhoq, Rhot1, Rhot2,
Rhou, Rhox13, Rhpn2, Ribc1, Ribc2, Ric1, Ric8a, Ric8b, Rictor, Rida, Rif1, Rilp, Rimkla, Rin1, Rin3, Rint1, Riok3, Riox1, Riox2, Ripk1, Ripk3, Ripor2, Ripply2, Rita1, Rlf,
Rlim, Rmc1, Rmdn1, Rmdn3, Rmi1, Rmi2, Rmnd1, Rmnd5a, Rmnd5b, Rmp64, Rnase4, Rnaseh1, Rnaseh2a, Rnaseh2b, Rnaseh2c, Rnasel, Rnd1, Rnd2, Rnd3, Rnf10, Rnf11, Rnf113a1, Rnf113a2, Rnf115, Rnf121,
Rnf123, Rnf126, Rnf13, Rnf130, Rnf138, Rnf139, Rnf141, Rnf145, Rnf146, Rnf149, Rnf150, Rnf157, Rnf166, Rnf167, Rnf168, Rnf17, Rnf181, Rnf185, Rnf187, Rnf19a, Rnf20, Rnf212, Rnf213, Rnf216, Rnf217,
Rnf220, Rnf227, Rnf25, Rnf32, Rnf38, Rnf4, Rnf40, Rnf41, Rnf44, Rnf6, Rnf7, Rnf8, Rnft1, Rnft2, Rnh1, Rnmt, Rnpep, Rnpepl1, Rnps1, Ro60, Robo2, Rock1, Rock2, Romo1, Ropn1l,
Rorc, Rpa1, Rpa3, Rpap1, Rpap2, Rpap3, Rpf1, Rpf2, Rpgr, Rpgrip1l, Rpia, Rpl10, Rpl10a, Rpl11, Rpl12, Rpl13, Rpl13a, Rpl14, Rpl15, Rpl17, Rpl18, Rpl19, Rpl21, Rpl22, Rpl22l1,
Rpl23, Rpl23a, Rpl24, Rpl26, Rpl27, Rpl27a, Rpl28, Rpl29, Rpl3, Rpl30, Rpl31, Rpl34, Rpl35, Rpl35a, Rpl36, Rpl36a, Rpl37, Rpl37a, Rpl38, Rpl39, Rpl4, Rpl41, Rpl5, Rpl6, Rpl7,
Rpl7a, Rpl7l1, Rpl8, Rpl9, Rplp0, Rplp1, Rplp2, Rpn1, Rpn2, Rpp14, Rpp25, Rpp25l, Rpp30, Rpp38, Rprd1a, Rprd1b, Rprd2, Rprm, Rps11, Rps12, Rps13, Rps14, Rps15, Rps15a, Rps16,
Rps17, Rps19, Rps19bp1, Rps2, Rps20, Rps21, Rps23, Rps24, Rps25, Rps26, Rps27, Rps27a, Rps27l, Rps29, Rps3, Rps4x, Rps5, Rps6, Rps6ka2, Rps6ka4, Rps6ka5, Rps6kb1, Rps6kc1, Rps8, Rps9,
Rpsa, Rptor, Rpusd2, Rpusd3, Rpusd4, Rraga, Rragb, Rragc, Rragd, Rras, Rras2, Rreb1, Rrm1, Rrm2, Rrm2b, Rrn3, Rrp1, Rrp12, Rrp15, Rrp1b, Rrp36, Rrp7a, Rrp8, Rrp9, Rrs1,
Rsad1, Rsf1, Rsl1, Rsl1d1, Rsl24d1, Rsph3a, Rspo4, Rspry1, Rsrc1, Rsrc2, Rsrp1, Rsu1, Rtca, Rtcb, Rtel1, Rtf1, Rtf2, Rtkn, Rtl8b, Rtn2, Rtn3, Rtn4, Rtn4ip1, Rtraf, Rubcn,
Rufy1, Rufy2, Rufy4, Rundc3b, Runx2, Rusc1, Rusc2, Rusf1, Ruvbl1, Ruvbl2, Rwdd1, Rwdd2a, Rwdd3, Rwdd4a, Rxylt1, Rybp, Ryk, Ryr3, S100a1, S100a10, S100a11, S100a13, S100a3, S100a4, S100a6,
Saal1, Sac3d1, Sack1d, Sack1f, Sack1g, Sack1h, Sacm1l, Sacs, Sae1, Safb, Safb2, Sall4, Samd13, Samd14, Samd4, Samhd1, Samm50, Sanbr, Sap25, Sap30, Sap30bp, Sap30l, Sapcd2, Sar1a, Sar1b,
Saraf, Sardh, Sarm1, Sart1, Sart3, Sash3, Sass6, Sat1, Satb2, Sav1, Saxo2, Saxo6, Saysd1, Sbds, Sbf1, Sbf2, Sbk1, Sbno1, Sc5d, Scaf1, Scaf11, Scaf4, Scaf8, Scamp3, Scamp4,
Scamp5, Scap, Scarb1, Scarb2, Sccpdh, Scd1, Scfd1, Scfd2, Scg2, Scg3, Scg5, Scgb1c1, Schip1, Sclt1, Scly, Scmh1, Scn2a, Scn3b, Scn5a, Scnn1g, Sco1, Sco2, Scoc, Scp2, Scpep1,
Scrib, Scrn3, Scrt1, Scrt2, Scx, Sdad1, Sdc1, Sdc4, Sdcbp, Sdccag8, Sde2, Sdf2l1, Sdf4, Sdha, Sdhaf3, Sdhd, Sdk1, Sec11a, Sec11c, Sec13, Sec14l1, Sec16a, Sec16b, Sec22b, Sec22c,
Sec23ip, Sec24a, Sec24b, Sec24c, Sec24d, Sec31a, Sec61a1, Sec61a2, Sec61b, Sec61bl, Sec62, Sec63, Secisbp2, Seh1l, Sel1l, Selenbp1, Selenof, Selenoh, Selenoi, Selenok, Selenoo, Selenos, Selenow, Selp, Selplg,
Sema3d, Sema3e, Sema3f, Sema4b, Sema6a, Sema6c, Sema7a, Senp1, Senp2, Senp3, Senp5, Senp7, Senp8, Sephs1, Sephs2, Sepsecs, Septin1, Septin11, Septin2, Septin7, Septin9, Serac1, Serbp1, Serf1, Serf2,
Sergef, Serhl, Serinc1, Serinc3, Serinc4, Serp1, Serpina1f, Serpinb6a, Serpinb9, Serpine1, Serpinf1, Sertad1, Sertad2, Sertad4, Sertm1, Sesn1, Sesn2, Sesn3, Sestd1, Set, Setd1a, Setd1b, Setd3, Setd5, Setd6,
Setdb2, Setmar, Sez6, Sez6l2, Sf1, Sf3a1, Sf3a2, Sf3a3, Sf3b1, Sf3b2, Sf3b3, Sf3b6, Sfi1, Sfmbt1, Sfpq, Sfr1, Sfswap, Sft2d1, Sft2d2, Sfxn1, Sfxn2, Sgcd, Sgf29, Sgip1, Sgk1,
Sgk3, Sgms1, Sgms2, Sgo1, Sgo2, Sgpp1, Sgsh, Sgsm2, Sgsm3, Sgta, Sgtb, Sh2b1, Sh2b2, Sh2b3, Sh3bgrl2, Sh3bp1, Sh3bp5, Sh3bp5l, Sh3d19, Sh3gl1, Sh3kbp1, Sh3tc1, Shank1, Shank2, Shank3,
Sharpin, Shb, Shc1, Shcbp1, Shcbp1l, Shfl, Shisa5, Shisa7, Shld2, Shmt1, Shox2, Shprh, Shq1, Siah1a, Siah1b, Siah2, Siglec15, Siglech, Sigmar1, Sik2, Sik3, Sike1, Sil1, Sim2, Sin3a,
Sin3b, Sinhcaf, Sipa1l1, Sipa1l3, Sir2l1, Siral2, Sirt1, Sirt2, Sirt3, Sirt6, Siva1, Six1, Six2, Six4, Ska3, Skap2, Ski, Skic3, Skic8, Skor1, Skp1, Skp2, Sla, Slain2, Slamf8,
Slbp, Slc10a3, Slc10a7, Slc11a2, Slc12a2, Slc12a6, Slc12a7, Slc12a8, Slc12a9, Slc13a5, Slc15a3, Slc15a4, Slc16a1, Slc16a10, Slc16a14, Slc16a3, Slc16a6, Slc17a5, Slc17a9, Slc19a1, Slc19a2, Slc1a2, Slc1a4, Slc1a5, Slc20a1,
Slc22a21, Slc22a4, Slc22a5, Slc22a7, Slc25a10, Slc25a11, Slc25a12, Slc25a13, Slc25a14, Slc25a16, Slc25a17, Slc25a22, Slc25a25, Slc25a26, Slc25a28, Slc25a29, Slc25a3, Slc25a31, Slc25a32, Slc25a33, Slc25a36, Slc25a39, Slc25a4, Slc25a40, Slc25a42,
Slc25a44, Slc25a45, Slc25a46, Slc25a48, Slc25a5, Slc25a51, Slc25a53, Slc26a1, Slc26a11, Slc26a2, Slc26a6, Slc27a3, Slc29a1, Slc29a2, Slc29a3, Slc29a4, Slc2a3, Slc2a6, Slc2a9, Slc30a1, Slc30a3, Slc30a4, Slc30a5, Slc30a7, Slc30a9,
Slc31a2, Slc33a1, Slc33a2, Slc35a1, Slc35a4, Slc35a5, Slc35b1, Slc35b2, Slc35b3, Slc35b4, Slc35c1, Slc35d1, Slc35e1, Slc35e2, Slc35e3, Slc35f5, Slc35f6, Slc35g1, Slc35h1, Slc36a1, Slc36a2, Slc36a4, Slc37a2, Slc37a3, Slc37a4,
Slc38a1, Slc38a10, Slc38a12, Slc38a2, Slc38a3, Slc38a6, Slc38a7, Slc38a9, Slc39a1, Slc39a10, Slc39a11, Slc39a13, Slc39a14, Slc39a3, Slc39a6, Slc39a8, Slc39a9, Slc3a2, Slc41a1, Slc41a2, Slc41a3, Slc43a1, Slc43a2, Slc44a1, Slc45a3,
Slc45a4, Slc47a1, Slc47a2, Slc48a1, Slc49a4, Slc4a11, Slc4a1ap, Slc4a2, Slc4a7, Slc4a8, Slc50a1, Slc51a, Slc52a2, Slc52a3, Slc5a2, Slc5a3, Slc5a4a, Slc5a5, Slc5a6, Slc60a1, Slc60a2a, Slc60a2b, Slc61a1, Slc66a1, Slc66a2,
Slc66a3, Slc68a2, Slc6a16, Slc6a17, Slc6a4, Slc6a6, Slc6a7, Slc72a1, Slc75a1, Slc7a1, Slc7a11, Slc7a5, Slc7a6, Slc7a6os, Slc7a7, Slc7a9, Slc9a1, Slc9a5, Slc9a8, Slc9d1, Slco3a1, Slco4a1, Slco5a1, Slf2, Slfn2,
Slfn3, Slfn9, Slirp, Slitrk5, Slk, Slmap, Slpi, Sltm, Slx1b, Slx4, Slx4ip, Slx9, Smad1, Smad2, Smad3, Smad4, Smad5, Smad6, Smad7, Smap1, Smarca4, Smarca5, Smarcad1, Smarcb1, Smarcc1,
Smarcd1, Smarcd2, Smarcd3, Smarce1, Smc1a, Smc1b, Smc2, Smc3, Smc4, Smc5, Smc6, Smchd1, Smcr8, Smdt1, Smg1, Smg5, Smg6, Smg7, Smg9, Smim1, Smim10l1, Smim12, Smim13, Smim14, Smim19,
Smim26, Smim3, Smim33, Smn1, Smndc1, Smoc1, Smoc2, Smpd1, Smpd3, Smpd4, Smpdl3b, Sms, Smtn, Smu1, Smurf1, Smurf2, Smyd1, Smyd2, Smyd3, Smyd4, Smyd5, Snai1, Snai2, Snai3, Snap23,
Snap29, Snap47, Snapc2, Snapc3, Snapc4, Snapc5, Snapin, Snca, Sncb, Snd1, Sned1, Snf8, Snhg16, Snip1, Snn, Snrnp200, Snrnp25, Snrnp27, Snrnp35, Snrnp40, Snrnp48, Snrnp70, Snrpa, Snrpa1, Snrpb,
Snrpb2, Snrpd1, Snrpd3, Snrpe, Snrpf, Snrpg, Sntb2, Sntg1, Snu13, Snupn, Snw1, Snx1, Snx11, Snx12, Snx14, Snx15, Snx17, Snx18, Snx19, Snx2, Snx20, Snx21, Snx27, Snx29, Snx32,
Snx5, Snx7, Snx8, Soat2, Socs1, Socs2, Socs3, Socs4, Socs5, Socs7, Sod1, Sod2, Son, Sorbs1, Sorcs2, Sord, Sos1, Sowahc, Sox11, Sox12, Sox30, Sox4, Sox8, Sp1, Sp3,
Sp4, Sp6, Sp9, Spaca6, Spaca9, Spag4, Spag5, Spag9, Spart, Spast, Spata1, Spata13, Spata2, Spata22, Spata6l, Spats2, Spc24, Spc25, Spcs1, Spcs2, Spcs3, Spdl1, Spdya, Spdye4b, Specc1,
Specc1l, Speg, Spesp1, Spg11, Spg7, Sphk1, Sphk2, Spice1, Spin1, Spin4, Spindoc, Spink10, Spint2, Spire2, Spmip2, Spmip7, Spns1, Spns2, Spop, Spopl, Spout1, Spp1, Sppl2b, Sppl3, Spr,
Spred1, Spred2, Spring1, Sprtn, Spry1, Spry2, Spry4, Spryd3, Spryd4, Spryd7, Spsb3, Sptbn1, Sptbn4, Sptlc1, Sptssa, Spty2d1, Sqle, Sra1, Srcap, Srd5a1, Srd5a3, Srebf1, Srek1ip1, Srfbp1, Srgap1,
Srgap2, Srl, Srm, Srp14, Srp19, Srp68, Srp72, Srp9, Srpk1, Srpk2, Srpra, Srprb, Srr, Srrd, Srrm1, Srrm2, Srrm3, Srrt, Srsf10, Srsf11, Srsf12, Srsf2, Srsf3, Srsf4, Srsf5,
Srsf6, Srsf7, Srsf9, Srxn1, Ss18, Ss18l1, Ss18l2, Ssb, Ssbp1, Ssbp2, Ssbp3, Ssbp4, Ssc5d, Ssh1, Ssh2, Ssmem1, Ssna1, Ssr1, Ssr2, Ssr4, Ssrp1, Ssu72, St13, St14, St3gal2,
St3gal3, St3gal5, St6gal1, St6galnac2, St6galnac3, St6galnac4, St6galnac6, St7, St7l, St8sia3, St8sia4, St8sia5, Stag1, Stag2, Stag3, Stam, Stam2, Stambpl1, Stard13, Stard4, Stard5, Stard6, Stard7, Stard9, Stat3,
Stat5b, Stau1, Stc2, Steap2, Stim2, Stk10, Stk11, Stk11ip, Stk16, Stk17b, Stk25, Stk3, Stk31, Stk32c, Stk33, Stk35, Stk36, Stk38, Stk4, Stk40, Stkld1, Stmn1, Stn1, Stom, Stoml1,
Stoml2, Ston1, Ston2, Stpg2, Stradb, Strap, Strbp, Strip1, Strn3, Strn4, Stt3a, Stt3b, Stub1, Stx11, Stx12, Stx16, Stx17, Stx18, Stx2, Stx4a, Stx5a, Stx6, Stxbp2, Stxbp3, Stxbp4,
Stxbp5, Stxbp6, Styx, Styxl1, Sub1, Sucla2, Suclg1, Suco, Suds3, Sufu, Sugct, Sugp2, Sugt1, Sulf1, Sulf2, Sult2b1, Sumf1, Sumf2, Sumo1, Sumo2, Sumo3, Sun2, Supt16, Supt3, Supt4a,
Supt5, Supt7l, Supv3l1, Surf1, Surf2, Surf4, Surf6, Susd3, Susd4, Suz12, Svil, Svop, Swap70, Swi5, Swsap1, Swt1, Syce1, Syce2, Syce3, Sycp2, Sycp3, Syde2, Syf2, Syn1, Syncrip,
Syne1, Syne3, Syngap1, Syngr2, Syngr4, Synj1, Synj2, Synj2bp, Synm, Synrg, Sypl1, Sypl2, Sys1, Syt11, Syt13, Syt14, Syt2, Syt5, Szrd1, Szt2, Tab1, Tab2, Tacc1, Tacc3, Taco1,
Tada1, Tada2a, Tada2b, Taf10, Taf12, Taf13, Taf15, Taf1a, Taf1b, Taf1d, Taf3, Taf4, Taf4b, Taf5, Taf5l, Taf6l, Taf7l, Taf8, Taf9, Tafa4, Tafa5, Tagap, Tagln2, Tal1, Taldo1,
Tamalin, Tamm41, Tanc1, Tanc2, Tango6, Taok1, Taok2, Taok3, Tapt1, Tarbp1, Tarbp2, Tars1, Tars2, Tas1r1, Tasor, Tasor2, Tasp1, Tatdn1, Tatdn2, Tatdn3, Tax1bp1, Taz, Tbata, Tbc1d1, Tbc1d10a,
Tbc1d12, Tbc1d13, Tbc1d14, Tbc1d15, Tbc1d16, Tbc1d17, Tbc1d19, Tbc1d2, Tbc1d20, Tbc1d22a, Tbc1d23, Tbc1d24, Tbc1d25, Tbc1d32, Tbc1d4, Tbc1d5, Tbc1d7, Tbcb, Tbcc, Tbccd1, Tbcd, Tbce, Tbcel, Tbck, Tbk1,
Tbkbp1, Tbl1xr1, Tbl2, Tbl3, Tbp, Tbpl1, Tbrg1, Tbrg4, Tbx15, Tbx20, Tbx3, Tc2n, Tcam1, Tcea1, Tcea2, Tceal8, Tceal9, Tceanc2, Tcerg1, Tcf12, Tcf15, Tcf25, Tcf4, Tchp, Tcl1,
Tcn2, Tcof1, Tcp1, Tcp11, Tcp11l2, Tcp11x2, Tcta, Tcte2, Tctn3, Tdg, Tdh, Tdp1, Tdp2, Tdrd1, Tdrd12, Tdrd3, Tdrd5, Tdrd7, Tdrd9, Tdrkh, Tdrp, Tec, Tecpr2, Teddm2, Tef,
Tefm, Telo2, Ten1, Tenm3, Tenm4, Tent2, Tent4a, Tent4b, Tent5d, Tepsin, Terb1, Terb2, Terf2, Terf2ip, Tert, Tesk1, Tesk2, Tesmin, Tet2, Tet3, Tex10, Tex101, Tex12, Tex19.1, Tex2,
Tex22, Tex26, Tex261, Tex264, Tex30, Tex9, Tfam, Tfap2c, Tfap4, Tfb1m, Tfb2m, Tfcp2, Tfdp1, Tfdp2, Tfeb, Tfg, Tfip11, Tfpi, Tfpt, Tfr2, Tfrc, Tg, Tgfb1, Tgfb2, Tgfb3,
Tgfbr1, Tgfbrap1, Tgif1, Tgif2, Tgs1, Tha1, Thada, Thap1, Thap2, Thap4, Thap7, Thbd, Thbs3, Them4, Them6, Them7, Thg1l, Thnsl1, Thoc1, Thoc3, Thoc6, Thop1, Thra, Thrap3, Thsd1,
Thsd7a, Thtpa, Thumpd1, Thumpd2, Thumpd3, Thyn1, Tia1, Tial1, Ticam1, Ticrr, Tigar, Tigd2, Tigd5, Tigit, Timcc, Timd2, Timm10, Timm10b, Timm13, Timm17a, Timm21, Timm22, Timm23, Timm29, Timm44,
Timm50, Timm8a1, Timm8b, Timm9, Timmdc1, Timp1, Timp3, Tinf2, Tiparp, Tiprl, Tirap, Tk1, Tlcd1, Tlcd2, Tlcd3a, Tlcd4, Tle1, Tle3, Tle6, Tlk1, Tlk2, Tln1, Tlnrd1, Tlr1, Tm2d2,
Tm2d3, Tm4sf1, Tm9sf1, Tm9sf2, Tm9sf4, Tma16, Tma7, Tmbim4, Tmbim6, Tmc6, Tmc8, Tmcc1, Tmcc2, Tmco1, Tmco4, Tmco6, Tmed1, Tmed10, Tmed2, Tmed3, Tmed4, Tmed5, Tmed7, Tmed9, Tmeff2,
Tmem101, Tmem102, Tmem106b, Tmem106c, Tmem107, Tmem108, Tmem109, Tmem11, Tmem115, Tmem116, Tmem120a, Tmem120b, Tmem125, Tmem126a, Tmem126b, Tmem127, Tmem129, Tmem131, Tmem131l, Tmem132a, Tmem132e, Tmem135, Tmem138, Tmem140, Tmem143,
Tmem144, Tmem147, Tmem14c, Tmem161a, Tmem161b, Tmem165, Tmem167, Tmem167b, Tmem168, Tmem169, Tmem170, Tmem170b, Tmem175, Tmem177, Tmem179, Tmem179b, Tmem18, Tmem181a, Tmem183a, Tmem184b, Tmem185b, Tmem19, Tmem191, Tmem198, Tmem198b,
Tmem203, Tmem205, Tmem208, Tmem209, Tmem214, Tmem216, Tmem219, Tmem220, Tmem222, Tmem223, Tmem229b, Tmem230, Tmem234, Tmem237, Tmem240, Tmem243, Tmem245, Tmem248, Tmem25, Tmem256, Tmem258, Tmem259, Tmem260, Tmem263, Tmem267,
Tmem268, Tmem270, Tmem33, Tmem39a, Tmem39b, Tmem41a, Tmem41b, Tmem42, Tmem43, Tmem45a, Tmem60, Tmem63a, Tmem64, Tmem65, Tmem68, Tmem69, Tmem70, Tmem80, Tmem87b, Tmem94, Tmem97, Tmf1, Tmod2, Tmod3, Tmppe,
Tmsb10, Tmtc3, Tmtc4, Tmub1, Tmub2, Tmx1, Tmx3, Tmx4, Tnfaip1, Tnfaip2, Tnfaip3, Tnfaip8, Tnfaip8l2, Tnfrsf11a, Tnfrsf12a, Tnfrsf13c, Tnfrsf14, Tnfrsf18, Tnfrsf1a, Tnfrsf21, Tnfrsf22, Tnfrsf23, Tnfrsf8, Tnfsf14, Tnik,
Tnk2, Tnks2, Tnni1, Tnpo1, Tnpo2, Tnpo3, Tnrc18, Tnrc6c, Tns1, Tns3, Tob1, Tob2, Toe1, Togaram1, Tollip, Tom1, Tom1l1, Tom1l2, Tomm20, Tomm22, Tomm34, Tomm40l, Tomm5, Tomm6, Tomm7,
Tomm70a, Top1, Top1mt, Top2a, Top2b, Top3a, Top3b, Top6bl, Topaz1, Topbp1, Topors, Tor1a, Tor1aip1, Tor1aip2, Tor1b, Tor2a, Tor3a, Tor4a, Tox4, Tpbg, Tpd52l2, Tpgs1, Tpgs2, Tph1, Tph2,
Tpi1, Tpk1, Tpm1, Tpm3, Tpmt, Tpp1, Tpp2, Tppp, Tpr, Tpra1, Tprg1l, Tprkb, Tprn, Tpsg1, Tpst1, Tpst2, Tpt1, Tpx2, Tra2a, Tra2b, Trabd, Trabd2b, Tradd, Traf3, Traf4,
Traf5, Traf6, Traf7, Traip, Trak2, Tram1, Tram2, Trank1, Trap1, Trappc10, Trappc11, Trappc13, Trappc14, Trappc2b, Trappc2l, Trappc3, Trappc3l, Trappc4, Trappc5, Trappc6a, Trappc6b, Trappc8, Trappc9, Trbv31, Trdmt1,
Trex1, Triap1, Trib1, Trib2, Trib3, Trim14, Trim16, Trim2, Trim23, Trim25, Trim26, Trim27, Trim28, Trim3, Trim32, Trim35, Trim37, Trim44, Trim46, Trim47, Trim52, Trim55, Trim56, Trim68, Trim7,
Trio, Triobp, Trip11, Trip12, Trip13, Trip4, Trip6, Trir, Trmo, Trmt1, Trmt10a, Trmt10c, Trmt11, Trmt112, Trmt13, Trmt1l, Trmt44, Trmt5, Trmt6, Trmt61a, Trmt9b, Trmu, Trnau1ap, Trnp1, Trnt1,
Troap, Trp53, Trp53bp1, Trp53inp1, Trp53rka, Trp53rkb, Trpc4ap, Trpm1, Trpm5, Trpm7, Trpm8, Trub1, Trub2, Tsacc, Tsc1, Tsc2, Tsc22d1, Tsc22d2, Tsc22d3, Tsc22d4, Tsen15, Tsen2, Tsen54, Tsfm, Tsg101,
Tsga10, Tshz1, Tsku, Tsn, Tsnax, Tspan12, Tspan13, Tspan14, Tspan15, Tspan31, Tspan4, Tspan5, Tspo, Tspyl1, Tspyl2, Tspyl3, Tspyl4, Tsr1, Tsr2, Tsr3, Tssc4, Tssk3, Tssk6, Tst, Tstd2,
Ttc12, Ttc13, Ttc14, Ttc17, Ttc19, Ttc21a, Ttc21b, Ttc27, Ttc28, Ttc32, Ttc33, Ttc34, Ttc38, Ttc39a, Ttc39b, Ttc39d, Ttc4, Ttc41, Ttc5, Ttc7, Ttc8, Ttc9c, Ttf1, Ttf2, Tti1,
Tti2, Ttk, Ttll1, Ttll11, Ttll12, Ttll13, Ttll4, Ttll5, Ttll7, Ttll9, Ttpal, Ttyh2, Ttyh3, Tuba1b, Tuba4a, Tubb2a, Tubb2b, Tubb3, Tubb4b, Tubb5, Tubd1, Tube1, Tubg1, Tubg2, Tubgcp3,
Tubgcp4, Tubgcp5, Tubgcp6, Tulp4, Tusc1, Tusc2, Tusc3, Tut1, Tut4, Tut7, Tvp23b, Twf1, Twnk, Twsg1, Txlnb, Txlng, Txn1, Txn2, Txndc11, Txndc12, Txndc16, Txndc17, Txndc5, Txndc9, Txnip,
Txnl1, Txnl4a, Txnl4b, Txnrd1, Txnrd3, Tyms, Tyrobp, Tysnd1, Tyw1, Tyw2, Tyw3, Tyw5, Tzmp1, U2af1, U2af1l4, U2af2, U2surp, Uaca, Uap1, Uap1l1, Uba1, Uba2, Uba5, Uba52, Uba6,
Ubac1, Ubac2, Ubald1, Ubald2, Ubap2, Ubap2l, Ubb, Ube2b, Ube2c, Ube2d1, Ube2d2a, Ube2d3, Ube2e1, Ube2e3, Ube2f, Ube2g1, Ube2g2, Ube2i, Ube2j1, Ube2j2, Ube2k, Ube2l3, Ube2n, Ube2q1, Ube2q2,
Ube2s, Ube2t, Ube2v1, Ube2v2, Ube2w, Ube2z, Ube3a, Ube3b, Ube3c, Ube3d, Ube4a, Ubfd1, Ubl3, Ubl4a, Ubl5, Ubl7, Ublcp1, Ubn1, Ubn2, Ubox5, Ubp1, Ubqln1, Ubqln4, Ubr2, Ubr4,
Ubr5, Ubr7, Ubtd1, Ubtd2, Ubxn1, Ubxn10, Ubxn11, Ubxn2a, Ubxn2b, Ubxn4, Ubxn6, Ubxn7, Uchl1, Uchl3, Uchl5, Uck1, Uck2, Uckl1, Ucp2, Uevld, Ufl1, Ufm1, Ufsp1, Ufsp2, Ugdh,
Uggt1, Uggt2, Ugp2, Ugt1a6a, Uhrf1, Uhrf2, Ulbp1, Ulk2, Ulk3, Ulk4, Umad1, Umps, Unc119b, Unc13a, Unc13b, Unc13d, Unc50, Unc5b, Unc5d, Unc80, Ung, Unkl, Upf1, Upf2, Upf3a,
Upp1, Uprt, Uqcc1, Uqcc2, Uqcc3, Uqcc4, Uqcc5, Uqcc6, Uqcr10, Uqcr11, Uqcrb, Uqcrc1, Uqcrc2, Uqcrfs1, Uqcrq, Urb1, Urb2, Urgcp, Uri1, Urm1, Urod, Uros, Use1, Usf2, Uso1,
Usp1, Usp10, Usp12, Usp14, Usp15, Usp16, Usp18, Usp19, Usp2, Usp20, Usp22, Usp24, Usp27x, Usp28, Usp3, Usp30, Usp31, Usp32, Usp33, Usp34, Usp36, Usp37, Usp39, Usp4, Usp40,
Usp42, Usp43, Usp46, Usp47, Usp48, Usp49, Usp53, Usp6nl, Usp8, Usp9x, Uspl1, Ust, Utp11, Utp14a, Utp14b, Utp15, Utp18, Utp20, Utp23, Utp25, Utp3, Utp4, Utp6, Uty, Uvrag,
Uvssa, Uxs1, Uxt, Vac14, Vamp1, Vamp4, Vangl1, Vangl2, Vapa, Vapb, Vars1, Vars2, Vash1, Vasp, Vav2, Vax2, Vcan, Vcf1, Vcf2, Vcl, Vcp, Vcpip1, Vcpkmt, Vdac1, Vdac2,
Vdac3, Vdr, Vegfa, Vegfc, Vegfd, Vezt, Vgf, Vgll4, Vhl, Vim, Vipas39, Virma, Vkorc1, Vkorc1l1, Vma12, Vma21, Vma22, Vmac, Vmp1, Vpreb1a, Vps11, Vps13a, Vps13b, Vps13d, Vps16,
Vps18, Vps25, Vps26a, Vps26b, Vps26c, Vps28, Vps29, Vps33a, Vps33b, Vps35l, Vps36, Vps37a, Vps37b, Vps41, Vps45, Vps4a, Vps4b, Vps50, Vps51, Vps53, Vps8, Vrk1, Vta1, Vti1b, Vwa1,
Vwa2, Vwa5a, Vwc2l, Vwf, Wac, Wapl, Wars1, Wars2, Wasf1, Washc1, Washc2, Washc4, Washc5, Wasl, Wbp1, Wbp11, Wbp1l, Wbp2, Wdfy1, Wdfy2, Wdhd1, Wdr1, Wdr11, Wdr12, Wdr17,
Wdr18, Wdr19, Wdr24, Wdr25, Wdr26, Wdr27, Wdr3, Wdr31, Wdr33, Wdr35, Wdr36, Wdr38, Wdr4, Wdr41, Wdr43, Wdr45b, Wdr47, Wdr5, Wdr53, Wdr54, Wdr55, Wdr5b, Wdr6, Wdr62, Wdr7,
Wdr70, Wdr73, Wdr74, Wdr75, Wdr76, Wdr77, Wdr81, Wdr82, Wdr83, Wdr83os, Wdr89, Wdr90, Wdr93, Wdsub1, Wdtc1, Wee1, Wfdc3, Whrn, Wipf1, Wipf2, Wipf3, Wipi1, Wipi2, Wiz, Wnk4,
Wnt10b, Wnt11, Wnt5b, Wnt7b, Wnt9a, Wrap53, Wrnip1, Wsb1, Wsb2, Wtap, Wwc1, Wwc2, Wwox, Wwp1, Wwp2, Xbp1, Xirp1, Xk, Xkr8, Xkr9, Xlr, Xndc1, Xntrpc, Xpc, Xpnpep1,
Xpnpep2, Xpnpep3, Xpo1, Xpo4, Xpo5, Xpo7, Xpot, Xrcc1, Xrcc2, Xrcc3, Xrcc4, Xrcc5, Xrcc6, Xrn1, Xrn2, Xrra1, Xtbd1, Xxylt1, Yae1d1, Yaf2, Yap1, Yars2, Ybx1, Ybx2, Ydjc,
Yif1a, Yif1b, Yipf2, Yipf3, Yipf4, Yipf5, Yipf6, Yjefn3, Yju2, Ykt6, Ylpm1, Yme1l1, Ypel1, Ypel3, Ypel5, Yrdc, Ythdc1, Ythdf1, Ythdf2, Ythdf3, Ywhab, Ywhae, Ywhag, Ywhah, Ywhaq,
Ywhaz, Yy1, Yy2, Zap70, Zbed4, Zbed6, Zbtb1, Zbtb10, Zbtb11, Zbtb14, Zbtb18, Zbtb2, Zbtb20, Zbtb21, Zbtb24, Zbtb25, Zbtb26, Zbtb32, Zbtb33, Zbtb35, Zbtb37, Zbtb40, Zbtb41, Zbtb43, Zbtb44,
Zbtb45, Zbtb46, Zbtb48, Zbtb49, Zbtb5, Zbtb6, Zbtb7a, Zbtb7b, Zbtb7c, Zbtb9, Zc3h10, Zc3h11a, Zc3h12a, Zc3h13, Zc3h14, Zc3h15, Zc3h18, Zc3h3, Zc3h4, Zc3h6, Zc3h7a, Zc3h8, Zc3hav1, Zc3hav1l, Zc3hc1,
Zcchc10, Zcchc17, Zcchc2, Zcchc4, Zcchc7, Zcchc8, Zcchc9, Zcrb1, Zcwpw1, Zdbf2, Zdhhc12, Zdhhc13, Zdhhc16, Zdhhc17, Zdhhc20, Zdhhc21, Zdhhc23, Zdhhc24, Zdhhc3, Zdhhc5, Zdhhc6, Zdhhc7, Zdhhc9, Zeb1, Zeb2,
Zer1, Zfand2a, Zfand2b, Zfand3, Zfand4, Zfand5, Zfas1, Zfat, Zfc3h1, Zfhx2, Zfhx4, Zfp1, Zfp101, Zfp106, Zfp11, Zfp110, Zfp111, Zfp113, Zfp12, Zfp141, Zfp142, Zfp143, Zfp146, Zfp148, Zfp157,
Zfp160, Zfp169, Zfp189, Zfp202, Zfp207, Zfp212, Zfp213, Zfp217, Zfp219, Zfp236, Zfp239, Zfp24, Zfp248, Zfp251, Zfp263, Zfp266, Zfp267, Zfp27, Zfp28, Zfp280b, Zfp280c, Zfp280d, Zfp281, Zfp282, Zfp286,
Zfp287, Zfp292, Zfp296, Zfp316, Zfp318, Zfp335, Zfp341, Zfp346, Zfp35, Zfp354b, Zfp365, Zfp367, Zfp36l1, Zfp36l2, Zfp37, Zfp382, Zfp383, Zfp384, Zfp385b, Zfp386, Zfp395, Zfp397, Zfp398, Zfp40, Zfp408,
Zfp41, Zfp420, Zfp422, Zfp428, Zfp438, Zfp444, Zfp446, Zfp451, Zfp456, Zfp457, Zfp46, Zfp462, Zfp472, Zfp507, Zfp51, Zfp512, Zfp512b, Zfp513, Zfp518a, Zfp523, Zfp524, Zfp526, Zfp536, Zfp54, Zfp553,
Zfp560, Zfp563, Zfp566, Zfp568, Zfp574, Zfp58, Zfp593, Zfp597, Zfp598, Zfp599, Zfp606, Zfp609, Zfp62, Zfp622, Zfp623, Zfp629, Zfp637, Zfp638, Zfp64, Zfp644, Zfp646, Zfp65, Zfp652, Zfp655, Zfp661,
Zfp664, Zfp667, Zfp668, Zfp672, Zfp68, Zfp687, Zfp688, Zfp689, Zfp691, Zfp692, Zfp696, Zfp697, Zfp7, Zfp704, Zfp706, Zfp707, Zfp708, Zfp709, Zfp715, Zfp719, Zfp729a, Zfp729b, Zfp738, Zfp740, Zfp746,
Zfp747, Zfp747l1, Zfp748, Zfp759, Zfp764, Zfp764l1, Zfp768, Zfp770, Zfp771, Zfp777, Zfp784, Zfp786, Zfp787, Zfp788, Zfp790, Zfp800, Zfp81, Zfp82, Zfp821, Zfp825, Zfp827, Zfp830, Zfp839, Zfp84, Zfp846,
Zfp850, Zfp865, Zfp866, Zfp87, Zfp871, Zfp874a, Zfp874b, Zfp9, Zfp90, Zfp91, Zfp933, Zfp935, Zfp938, Zfp94, Zfp940, Zfp946, Zfp947, Zfp948, Zfp949, Zfp950, Zfp951, Zfp952, Zfp954, Zfp956, Zfp960,
Zfp961, Zfp974, Zfp985, Zfp994, Zfpl1, Zfpm1, Zfpm2, Zfr, Zfr2, Zfyve1, Zfyve16, Zfyve21, Zfyve26, Zfyve9, Zgpat, Zgrf1, Zhx1, Zhx2, Zic4, Zkscan1, Zkscan14, Zkscan17, Zkscan5, Zkscan8, Zmat1,
Zmat2, Zmat4, Zmat5, Zmiz1, Zmym1, Zmym4, Zmym5, Zmym6, Zmynd11, Zmynd12, Zmynd19, Zmynd8, Znfx1, Zng1, Znhit1, Znhit2, Znhit3, Znhit6, Znrd2, Znrf2, Znrf3, Zpbp, Zpbp2, Zpr1, Zranb1,
Zranb2, Zranb3, Zscan12, Zscan2, Zscan21, Zscan22, Zscan25, Zscan26, Zscan29, Zswim4, Zswim5, Zswim7, Zswim8, Zswim9, Zup1, Zw10, Zwilch, Zwint, Zxdc, Zyx, Zzef1, Zzz3
